Alpha6Beta4Integrin
Rattus norvegicus, Institute of Bioinformatics, Enrichment Map gene sets

Note: members projected from human orthologs

Genes (62):
- Abl1 (ABL proto-oncogene 1, non-receptor tyrosine kinase)
- Akt1 (AKT serine/threonine kinase 1)
- Ar (androgen receptor)
- Bad (BCL2-associated agonist of cell death)
- Casp3 (caspase 3)
- Cd151 (CD151 molecule (Raph blood group))
- Clca1 (chloride channel accessory 1)
- Col17a1 (collagen type XVII alpha 1 chain)
- Dsp (desmoplakin)
- Egfr (epidermal growth factor receptor)
- Eif4e (eukaryotic translation initiation factor 4E)
- Eif4ebp1 (eukaryotic translation initiation factor 4E binding protein 1)
- Eif6 (eukaryotic translation initiation factor 6)
- Ephb2 (Eph receptor B2)
- Erbb2 (erb-b2 receptor tyrosine kinase 2)
- Fyn (FYN proto-oncogene, Src family tyrosine kinase)
- Grb2 (growth factor receptor bound protein 2)
- Irs1 (insulin receptor substrate 1)
- Irs2 (insulin receptor substrate 2)
- Itga6 (integrin subunit alpha 6)
- Itgb4 (integrin subunit beta 4)
- Lama2 (laminin subunit alpha 2)
- Lama3 (laminin subunit alpha 3)
- Lama5 (laminin subunit alpha 5)
- Lamb1 (laminin subunit beta 1)
- Lamb2 (laminin subunit beta 2)
- Lamb3 (laminin subunit beta 3)
- Lamc1 (laminin subunit gamma 1)
- Lamc2 (laminin subunit gamma 2)
- Met (MET proto-oncogene, receptor tyrosine kinase)
- Mst1r (macrophage stimulating 1 receptor)
- Mtor (mechanistic target of rapamycin kinase)
- Mylk3 (myosin light chain kinase 3)
- Ntn1 (netrin 1)
- Pak1 (p21 (RAC1) activated kinase 1)
- Pik3cb (phosphatidylinositol-4,5-bisphosphate 3-kinase, catalytic subunit beta)
- Pik3cd (phosphatidylinositol-4,5-bisphosphate 3-kinase, catalytic subunit delta)
- Pik3cg (phosphatidylinositol-4,5-bisphosphate 3-kinase, catalytic subunit gamma)
- Pik3r1 (phosphoinositide-3-kinase regulatory subunit 1)
- Pik3r2 (phosphoinositide-3-kinase regulatory subunit 2)
- Pik3r3 (phosphoinositide-3-kinase regulatory subunit 3)
- Plec (plectin)
- Prkca (protein kinase C, alpha)
- Prkcd (protein kinase C, delta)
- Ptk2 (protein tyrosine kinase 2)
- Ptpn11 (protein tyrosine phosphatase, non-receptor type 11)
- Rac1 (Rac family small GTPase 1)
- Rhoa (ras homolog family member A)
- Rpsa (ribosomal protein SA)
- Rtkn (rhotekin)
- Sfn (stratifin)
- Shc1 (SHC adaptor protein 1)
- Smad2 (SMAD family member 2)
- Smad3 (SMAD family member 3)
- Src (SRC proto-oncogene, non-receptor tyrosine kinase)
- Tp73 (tumor protein p73)
- Vim (vimentin)
- Yes1 (YES proto-oncogene 1, Src family tyrosine kinase)
- Ywhab (tyrosine 3-monooxygenase/tryptophan 5-monooxygenase activation protein, beta)
- Ywhae (tyrosine 3-monooxygenase/tryptophan 5-monooxygenase activation protein, epsilon)
- Ywhah (tyrosine 3-monooxygenase/tryptophan 5-monooxygenase activation protein, eta)
- Ywhaz (tyrosine 3-monooxygenase/tryptophan 5-monooxygenase activation protein, zeta)
